# forked DNA-dependent helicase activity

Organism: Canis lupus familiaris
Source: Gene Ontology annotations
Aspect: molecular function
Evidence codes: IEA electronic annotation

Unwinding a DNA helix containing forked DNA, driven by ATP hydrolysis.

Genes annotated directly (2):
- WRN (WRN RecQ like helicase): enables, IEA
- BLM (BLM RecQ like helicase): enables, IEA

Identifier: GO:0061749
Parent terms: is a DNA helicase activity
